actin cytoskeleton dynamics variant WBPhenotype:0001346
Caenorhabditis elegans, WormEnrichr library Phenotypes WormBase 2018

Set type: genes associated with a phenotype

Genes (16):
chc-1, gex-3, dyn-1, spe-26, cdc-42, arx-2, egg-3, ect-2, rho-1, ced-1, R10H10.3, vab-1, ced-3, F53E2.2, epn-1, fln-1
